EPI-1081-1 (AKT1)
Homo sapiens, Harmonizome dataset NURSA Protein Complexes

Set type: protein complex
Association: protein-protein complex associations by identification of protein in complex recovered using IP-MS
Measurement: protein complex by immuno-precipitation followed by mass spectrometry

Genes (35):
AKT1 BORCS5 CLIC5 DCD EEF1G GPALPP1 GPR75 HNRNPU HS3ST2 HSPA5 HSPA6 HSPA8 HSPA9 MAP4K4 NCDN PIK3R4 PRPF40A PSMC1 RBBP4 RBBP7 RC3H1 RPL11 RPL7 RYR2 SLIRP
TOP2A TRMT1 TUBA3E TUBA8 TUBB TUBB2A TUBB4B TUBB6 UBQLN1 UBQLN4
